Set: TG(20:0/22:6(4Z,7Z,10Z,13Z,16Z,19Z)/18:4(6Z,9Z,12Z,15Z))
Species: Homo sapiens
Database: Harmonizome dataset HMDB Metabolites of Enzymes
Link: http://www.hmdb.ca/metabolites/HMDB46225
Set type: metabolite
Association: protein-metabolite associations by manual literature curation
Measurement: association by literature curation

Genes (34):
APOA1, APOA4, APOA5, APOB, APOC3, APOE, CD36, CEL, CES1, CETP, CPT1A, CPT1B, CPT2, DGAT1, DGAT2, LIPA, LIPC, LIPE, LIPF, LIPG, LPL, MGLL, MOGAT1, MOGAT2, MOGAT3,
MTTP, P4HB, PLB1, PNLIP, PNLIPRP1, PNLIPRP2, PNPLA3, PNPLA4, SLC27A1
